# ischemiainduced

Organism: Homo sapiens
Source: Harmonizome dataset GeneRIF Biological Term Annotations
Set type: biological term
Association: gene-biological term associations from literature-supported statements describing functions of genes
Measurement: association by literature curation

Genes (22):
- ADGRB2 (adhesion G protein-coupled receptor B2)
- AGT (angiotensinogen)
- APEX1 (apurinic/apyrimidinic endodeoxyribonuclease 1)
- BACE1 (beta-secretase 1)
- CAT (catalase)
- EPO (erythropoietin)
- ERN1 (endoplasmic reticulum to nucleus signaling 1)
- IL10 (interleukin 10)
- IL5 (interleukin 5)
- IRF2BP2 (interferon regulatory factor 2 binding protein 2)
- MIF (macrophage migration inhibitory factor)
- MMP14 (matrix metallopeptidase 14)
- NDNF (neuron derived neurotrophic factor)
- PLAT (plasminogen activator, tissue type)
- PRMT1 (protein arginine methyltransferase 1)
- PRMT5 (protein arginine methyltransferase 5)
- REN (renin)
- ROCK1 (Rho associated coiled-coil containing protein kinase 1)
- SLC29A1 (solute carrier family 29 member 1 (Augustine blood group))
- SPP1 (secreted phosphoprotein 1)
- TNFSF12 (TNF superfamily member 12)
- VEGFA (vascular endothelial growth factor A)
